# bronchitis

Organism: Mus musculus
Source: Rat Genome Database disease ontology annotations
Evidence codes: IDA direct assay; IMP mutant phenotype; ISO sequence orthology

A bronchial disease that is an inflammation of the bronchial tubes. It is caused by bacteria and viruses. The disease has symptom cough with mucus, has symptom shortness of breath, has symptom low fever and has symptom chest tightness.

Genes annotated directly (16):
- Egr1 (early growth response 1): IMP PMID:17384085
- Cyp1a1 (cytochrome P450, family 1, subfamily a, polypeptide 1): ISO PMID:14593914
- Fat4 (FAT atypical cadherin 4): ISO from ClinVar
- Usp9x (ubiquitin specific peptidase 9, X chromosome): ISO from ClinVar PMID:25741868
- Dnah11 (dynein, axonemal, heavy chain 11): ISO from ClinVar PMID:25741868
- Il1rapl1 (interleukin 1 receptor accessory protein-like 1): ISO from ClinVar PMID:25741868
- Ifng (interferon gamma): resistance, IDA PMID:20953328
- Pmp22 (peripheral myelin protein 22): ISO from ClinVar PMID:10399754
- Sbds (SBDS ribosome maturation factor): ISO from ClinVar PMID:12496757
- Cftr (CF transmembrane conductance regulator): ISO from ClinVar PMID:10639207
- Rag1 (recombination activating 1): ISO from ClinVar PMID:11133745
- Stxbp1 (syntaxin binding protein 1): ISO from ClinVar PMID:19557857
- Il21r (interleukin 21 receptor): ISO from ClinVar PMID:22235133
- Taf1 (TATA-box binding protein associated factor 1): ISO from ClinVar PMID:25741868
- Arid1a (AT-rich interaction domain 1A): ISO from ClinVar PMID:25741868
- Hdac2 (histone deacetylase 2): treatment, ISO PMID:22708526

Further genes annotated to more specific terms (93):
- Gstt1 (glutathione S-transferase, theta 1)
- Edn1 (endothelin 1)
- Nos3 (nitric oxide synthase 3, endothelial cell)
- Tnfrsf10b (tumor necrosis factor receptor superfamily, member 10b)
- Vdr (vitamin D (1,25-dihydroxyvitamin D3) receptor)
- Muc5ac (mucin 5, subtypes A and C, tracheobronchial/gastric)
- Flt3 (FMS-like tyrosine kinase 3)
- Crp (C-reactive protein, pentraxin-related)
- Ccl5 (C-C motif chemokine ligand 5)
- Ccl2 (C-C motif chemokine ligand 2)
- Tnfrsf1a (tumor necrosis factor receptor superfamily, member 1a)
- Il4 (interleukin 4)
- Mmp9 (matrix metallopeptidase 9)
- Adam33 (a disintegrin and metallopeptidase domain 33)
- Tap2 (transporter 2, ATP-binding cassette, sub-family B (MDR/TAP))
- Cx3cr1 (C-X3-C motif chemokine receptor 1)
- Postn (periostin, osteoblast specific factor)
- Gc (vitamin D binding protein)
- Mpo (myeloperoxidase)
- Ccl11 (C-C motif chemokine ligand 11)
- C3 (complement component 3)
- Gstm1 (glutathione S-transferase, mu 1)
- Jak3 (Janus kinase 3)
- Ccl17 (C-C motif chemokine ligand 17)
- Il33 (interleukin 33)
- Tslp (thymic stromal lymphopoietin)
- Adrb2 (adrenergic receptor, beta 2)
- Il9 (interleukin 9)
- Ccl7 (C-C motif chemokine ligand 7)
- Il6 (interleukin 6)
- Tlr5 (toll-like receptor 5)
- Il1rn (interleukin 1 receptor antagonist)
- Casp1 (caspase 1)
- Cd86 (CD86 antigen)
- Il13 (interleukin 13)
- Ccr2 (C-C motif chemokine receptor 2)
- Tlr4 (toll-like receptor 4)
- Vegfa (vascular endothelial growth factor A)
- Npy (neuropeptide Y)
- Il13ra1 (interleukin 13 receptor, alpha 1)
- Il15 (interleukin 15)
- Mbl2 (mannose-binding lectin (protein C) 2)
- Nos2 (nitric oxide synthase 2, inducible)
- H2-M2 (histocompatibility 2, M region locus 2)
- Cysltr1 (cysteinyl leukotriene receptor 1)
- Cxcl10 (C-X-C motif chemokine ligand 10)
- Cxcr3 (C-X-C motif chemokine receptor 3)
- Mucl3 (mucin like 3)
- Cd40 (CD40 antigen)
- Stat5a (signal transducer and activator of transcription 5A)
- Cd14 (CD14 antigen)
- Icam1 (intercellular adhesion molecule 1)
- Cat (catalase)
- Tnf (tumor necrosis factor)
- Gzmb (granzyme B)
- Cxcl9 (C-X-C motif chemokine ligand 9)
- Cdhr3 (cadherin-related family member 3)
- Ptger2 (prostaglandin E receptor 2 (subtype EP2))
- Pdcd1 (programmed cell death 1)
- Klrk1 (killer cell lectin-like receptor subfamily K, member 1)
- Sftpd (surfactant associated protein D)
- Nfkbia (nuclear factor of kappa light polypeptide gene enhancer in B cells inhibitor, alpha)
- Muc1 (mucin 1, transmembrane)
- Tnfrsf1b (tumor necrosis factor receptor superfamily, member 1b)
- Scgb1a1 (secretoglobin, family 1A, member 1)
- Bcl2 (B cell leukemia/lymphoma 2)
- Adora2a (adenosine A2a receptor)
- Tlr9 (toll-like receptor 9)
- Il13ra2 (interleukin 13 receptor, alpha 2)
- Il2rg (interleukin 2 receptor, gamma chain)
- Il4ra (interleukin 4 receptor, alpha)
- Il17a (interleukin 17A)
- Foxp3 (forkhead box P3)
- Ccl22 (C-C motif chemokine ligand 22)
- Il10 (interleukin 10)
- Fas (Fas cell surface death receptor)
- Il1rl1 (interleukin 1 receptor-like 1)
- Cyp2e1 (cytochrome P450, family 2, subfamily e, polypeptide 1)
- Gapdh (glyceraldehyde-3-phosphate dehydrogenase)
- Ugp2 (UDP-glucose pyrophosphorylase 2)
- Muc5b (mucin 5, subtype B, tracheobronchial)
- Ctla4 (cytotoxic T-lymphocyte-associated protein 4)
- Ptgdr2 (prostaglandin D2 receptor 2)
- Bcl2l1 (BCL2-like 1)
- Cd274 (CD274 antigen)
- Ace (angiotensin I converting enzyme)
- Cxcl11 (chemokine (C-X-C motif) ligand 11)
- Ormdl3 (ORM1-like 3 (S. cerevisiae))
- Il1b (interleukin 1 beta)
- Nod2 (nucleotide-binding oligomerization domain containing 2)
- Hmox1 (heme oxygenase 1)
- Csf2 (colony stimulating factor 2 (granulocyte-macrophage))
- Nfkb1 (nuclear factor of kappa light polypeptide gene enhancer in B cells 1, p105)

Identifier: DOID:6132
Synonyms: acute bronchitis; Bronchitides; chest cold; chest infection; chronic bronchitis; CI - chest infection
Parent terms: is a bronchial disease; is a Inflammation; is a Respiratory Tract Infections
Child terms with annotated genes: bronchiolitis (86); Chronic Bronchitis (19)
